FCGR2C (Homo sapiens): relations recorded in MSigDB transcription factor motif sets

FCGR2C has its expression controlled by ELF2; ETS2; IRF1; MAZ.